ATP transmembrane transporter activity
Saccharomyces cerevisiae S288C, Gene Ontology annotations

Enables the transfer of ATP, adenosine triphosphate, from one side of a membrane to the other.

Identifier: GO:0005347
Parent terms: is a adenine nucleotide transmembrane transporter activity; is a purine ribonucleotide transmembrane transporter activity
Child terms with annotated genes: ATP:ADP antiporter activity (6)
Aspect: molecular function
Evidence codes: IBA biological aspect of ancestor; IEA electronic annotation

Genes annotated directly (1):
- ANT1 (Ant1p): enables, IEA; IBA

Further genes annotated to more specific terms (6):
PET9 ODC1 AAC1 AAC3 ODC2 SAL1
